Stem cell:Submandibular Gland
Homo sapiens, Enrichr library CellMarker Augmented 2021

Set type: marker genes of a cell type
Resource: http://biocc.hrbmu.edu.cn/CellMarker/

Genes (98):
A2M, ABCA8, ABCG2, ACKR1, ACVRL1, ADGRF5, ADGRL4, ADH1B, APLNR, AQP1, ARHGEF15, BCL6B, BGN, C1QA, C1QB, C1QC, C1QTNF5, C1S, C7, CALCRL, CCL14, CCL21, CD34, CDH5, CFH,
CLDN5, CLEC14A, CLEC3B, COX4I2, CXCL12, CYYR1, DCN, DLC1, DPT, ECSCR, EDNRB, EMCN, ENPEP, EPAS1, ERG, ESAM, FABP4, FAM162B, FGD5, FHL5, FLT1, FMOD, GGT5, GIPC2, GJA4,
GJA5, GPIHBP1, GPR17, GSTM5, HPGDS, IL33, ITGA9, KDR, LDB2, LYVE1, MAOB, MGP, MMRN2, MRC1, MYCT1, NOTCH4, NPR1, PDK4, PLPP3, PLSCR4, PLVAP, PREX2, PTPRB, RAMP2, RAMP3,
RASL12, RERGL, RGS5, RHOJ, RNASE1, ROBO4, SELE, SEMA3G, SHE, SHROOM4, SLCO2A1, SLCO2B1, SORBS1, SOX17, SOX18, SPARCL1, TDRD10, TEK, TIE1, TIMP3, TM4SF18, TNS2, VWF
